Organism: Sus scrofa
Source: Gene Ontology annotations
Aspect: cellular component
Evidence codes: IBA biological aspect of ancestor; IEA electronic annotation

Genes annotated directly (4):
- COX7A1 (cytochrome c oxidase subunit 7A1): part of, IBA
- STMP1 (short transmembrane mitochondrial protein 1): part of, IBA
- UQCRC1 (ubiquinol-cytochrome c reductase core protein 1): part of, IEA
- UQCRH (ubiquinol-cytochrome c reductase hinge protein): part of, IEA

Further genes annotated to more specific terms (127):
- NDUFB1 (NADH:ubiquinone oxidoreductase subunit B1)
- NDUFAB1 (NADH:ubiquinone oxidoreductase subunit AB1)
- COX7C (cytochrome c oxidase subunit 7C)
- A0A4X1VAU5
- COX7B2 (cytochrome c oxidase subunit 7B2)
- NDUFS3 (NADH:ubiquinone oxidoreductase core subunit S3)
- COX3 (cytochrome c oxidase subunit III)
- SDHA (succinate dehydrogenase complex flavoprotein subunit A)
- ATP5F1A (ATP synthase F1 subunit alpha)
- ATP5MF (ATP synthase membrane subunit f)
- A0A8W4F9M6
- COX8A (cytochrome c oxidase subunit 8A)
- A0A287BND8
- NDUFB4 (NADH:ubiquinone oxidoreductase subunit B4)
- ND3 (NADH dehydrogenase subunit 3)
- ND2 (NADH dehydrogenase subunit 2)
- ATP5PB (ATP synthase peripheral stalk-membrane subunit b)
- NDUFA8 (NADH:ubiquinone oxidoreductase subunit A8)
- ATP5MG (ATP synthase membrane subunit g)
- CYC1 (cytochrome c1)
- NDUFV2 (NADH:ubiquinone oxidoreductase core subunit V2)
- A0A8W4FHQ9
- COX4I2 (cytochrome c oxidase subunit 4I2)
- NDUFB10 (NADH:ubiquinone oxidoreductase subunit B10)
- COX2 (cytochrome c oxidase subunit II)
- COX6B2 (cytochrome c oxidase subunit 6B2)
- A0A8W4F7B9
- NDUFA3 (NADH:ubiquinone oxidoreductase subunit A3)
- NDUFS2 (NADH:ubiquinone oxidoreductase core subunit S2)
- COX8B (cytochrome c oxidase subunit 8B)
- A0A8W4FJ79
- A0A287BQK5
- NDUFB3 (NADH:ubiquinone oxidoreductase subunit B3)
- NDUFS4 (NADH:ubiquinone oxidoreductase subunit S4)
- NDUFS5 (NADH:ubiquinone oxidoreductase subunit S5)
- NDUFAF2 (NADH:ubiquinone oxidoreductase complex assembly factor 2)
- ATP8 (ATP synthase F0 subunit 8)
- ATP5F1C (ATP synthase F1 subunit gamma)
- COX7A2L (cytochrome c oxidase subunit 7A2 like)
- A0A8W4FJH2
- A0A8W4F6P1
- A0A286ZVX2
- ATP5MC2 (ATP synthase membrane subunit c locus 2)
- NDUFB6 (NADH:ubiquinone oxidoreductase subunit B6)
- A0A8W4F6I5
- ATP5PD (ATP synthase peripheral stalk subunit d)
- NDUFA2 (NADH:ubiquinone oxidoreductase subunit A2)
- SDHB (succinate dehydrogenase complex iron sulfur subunit B)
- A0A8W4FIE7
- NDUFS7 (NADH:ubiquinone oxidoreductase core subunit S7)
- COX7B (cytochrome c oxidase subunit 7B)
- ATP5ME (ATP synthase membrane subunit e)
- ATP5PO (ATP synthase peripheral stalk subunit OSCP)
- A0A8W4FKW4
- ND4 (NADH dehydrogenase subunit 4)
- NDUFB7 (NADH:ubiquinone oxidoreductase subunit B7)
- F1SMF9
- ATP5MC3 (ATP synthase membrane subunit c locus 3)
- ND4L (NADH dehydrogenase subunit 4L)
- LOC100519366 (cytochrome c oxidase subunit 6B1 pseudogene)
- LOC106507363 (NADH dehydrogenase [ubiquinone] 1 alpha subcomplex subunit 2 pseudogene)
- ND6 (NADH dehydrogenase subunit 6)
- A0A8D1SQW2
- UQCRB (ubiquinol-cytochrome c reductase binding protein)
- A0A8D1YIM5
- ATP6 (ATP synthase F0 subunit 6)
- COX6B1 (cytochrome c oxidase subunit 6B1)
- A0A8D0RAI5
- NDUFA12 (NADH:ubiquinone oxidoreductase subunit A12)
- NDUFS1 (NADH:ubiquinone oxidoreductase core subunit S1)
- ATP5MJ (ATP synthase membrane subunit j)
- NDUFA7 (NADH:ubiquinone oxidoreductase subunit A7)
- COX5A (cytochrome c oxidase subunit 5A)
- NDUFA1 (NADH:ubiquinone oxidoreductase subunit A1)
- ATP5F1B (ATP synthase F1 subunit beta)
- NDUFB5 (NADH:ubiquinone oxidoreductase subunit B5)
- CYTB (cytochrome b)
- A0A287AX33
- NDUFB8 (NADH:ubiquinone oxidoreductase subunit B8)
- A0A287ATV8
- ATP5MC1 (ATP synthase membrane subunit c locus 1)
- NDUFS6 (NADH:ubiquinone oxidoreductase subunit S6)
- I3L7G3
- COX4I1 (cytochrome c oxidase subunit 4I1)
- A0A8W4FNI8
- UQCR11 (ubiquinol-cytochrome c reductase, complex III subunit XI)
- A0A4X1VN62
- A0A8W4F7J4
- UQCRFS1 (ubiquinol-cytochrome c reductase, Rieske iron-sulfur polypeptide 1)
- A0A286ZVG2
- UQCRQ (ubiquinol-cytochrome c reductase complex III subunit VII)
- ND1 (NADH dehydrogenase subunit 1)
- A0A287A2B0
- A0A8W4FK40
- NDUFC1 (NADH:ubiquinone oxidoreductase subunit C1)
- COX6A1 (cytochrome c oxidase subunit 6A1)
- COXFA4 (cytochrome c oxidase associated subunit FA4)
- COX8C (cytochrome c oxidase subunit 8C)
- A0A287BN31
- COX6A2 (cytochrome c oxidase subunit 6A2)
- NDUFA6 (NADH:ubiquinone oxidoreductase subunit A6)
- ATP5PF (ATP synthase peripheral stalk subunit F6)
- COX1 (cytochrome c oxidase subunit I)
- SDHC (succinate dehydrogenase complex subunit C)
- A0A8W4FAU4
- SDHD (succinate dehydrogenase complex subunit D)
- NDUFV1 (NADH:ubiquinone oxidoreductase core subunit V1)
- A0A8W4FN03
- LOC100519871 (ATP synthase F(0) complex subunit C1, mitochondrial pseudogene)
- A0A8W4FE74
- ATP5MK (ATP synthase membrane subunit k)
- ND5 (NADH dehydrogenase subunit 5)
- UQCRC2 (ubiquinol-cytochrome c reductase core protein 2)
- NDUFA11 (NADH:ubiquinone oxidoreductase subunit A11)
- COX5B (cytochrome c oxidase subunit 5B)
- K7GS22
- ATP5F1D (ATP synthase F1 subunit delta)
- NDUFB2 (NADH:ubiquinone oxidoreductase subunit B2)
- UQCR10 (ubiquinol-cytochrome c reductase, complex III subunit X)
- A0A5G2Q8K3
- NDUFV3 (NADH:ubiquinone oxidoreductase subunit V3)
- COX6C (cytochrome c oxidase subunit 6C)
- A0A4X1UTD2
- NDUFB11 (NADH:ubiquinone oxidoreductase subunit B11)
- NDUFA5 (NADH:ubiquinone oxidoreductase subunit A5)
- A0A287ANB6
- NDUFA13 (NADH:ubiquinone oxidoreductase subunit A13)

GO term: respiratory chain complex
Any protein complex that is part of a respiratory chain.
Identifier: GO:0098803
Synonyms: respirasome
Parent terms: is a protein-containing complex
Child terms with annotated genes: proton-transporting ATP synthase complex (34); respiratory chain complex I (52); respiratory chain complex II (succinate dehydrogenase) (5); respiratory chain complex III (11); respiratory chain complex IV (27)
